Ocular Hypertension
Homo sapiens, Enrichr library GeDiPNet 2023

Set type: genes associated with a disease
Resource: http://gedipnet.bicnirrh.res.in/

Genes (18):
ADAMTS17, ASB10, BAP1, CYP1B1, CYSLTR2, DDIT3, FOXE3, GNA11, GNAQ, HLA-A, HMX1, LTBP2, MMP1, MYOC, NR3C1, PITX3, SF3B1, TEK
